Organism: Homo sapiens
Source: Harmonizome dataset DISEASES Text-mining Gene-Disease Association Evidence Scores
Set type: disease
Association: gene-disease associations from automated text-mining of biomedical literature
Measurement: association by text-mining

Genes (114):
- CAMP (cathelicidin antimicrobial peptide)
- TOR1A (torsin family 1 member A)
- THAP1 (THAP domain containing 1)
- GCH1 (GTP cyclohydrolase 1)
- OMD (osteomodulin)
- ATP1A3 (ATPase Na+/K+ transporting subunit alpha 3)
- PRKRA (protein activator of interferon induced protein kinase EIF2AK2)
- SGCE (sarcoglycan epsilon)
- TAF1L (TATA-box binding protein associated factor 1 like)
- CAT (catalase)
- DRD5 (dopamine receptor D5)
- MECR (mitochondrial trans-2-enoyl-CoA reductase)
- HCAR1 (hydroxycarboxylic acid receptor 1)
- PNKD (PNKD metallo-beta-lactamase domain containing)
- AK1 (adenylate kinase 1)
- PTS (6-pyruvoyltetrahydropterin synthase)
- ASS1 (argininosuccinate synthase 1)
- SPR (sepiapterin reductase)
- TSR2 (TSR2 ribosome maturation factor)
- DBH (dopamine beta-hydroxylase)
- GCDH (glutaryl-CoA dehydrogenase)
- TAF1 (TATA-box binding protein associated factor 1)
- DRD3 (dopamine receptor D3)
- GRIN2B (glutamate ionotropic receptor NMDA type subunit 2B)
- SOD2 (superoxide dismutase 2)
- MYOM1 (myomesin 1)
- BCO1 (beta-carotene oxygenase 1)
- LEO1 (LEO1 component of Paf1/RNA polymerase II complex)
- ZFYVE1 (zinc finger FYVE-type containing 1)
- CDIP1 (cell death inducing p53 target 1)
- PVALB (parvalbumin)
- HS1BP3 (HCLS1 binding protein 3)
- GNAL (G protein subunit alpha L)
- KEL (Kell metallo-endopeptidase (Kell blood group))
- GRIN3B (glutamate ionotropic receptor NMDA type subunit 3B)
- SON (SON DNA and RNA binding protein)
- TSR1 (TSR1 ribosome maturation factor)
- GRIN3A (glutamate ionotropic receptor NMDA type subunit 3A)
- HTR2C (5-hydroxytryptamine receptor 2C)
- PANK2 (pantothenate kinase 2)
- FOXC2 (forkhead box C2)
- NDUFV2 (NADH:ubiquinone oxidoreductase core subunit V2)
- RFXANK (regulatory factor X associated ankyrin containing protein)
- AFG3L2 (AFG3 like matrix AAA peptidase subunit 2)
- PCBD1 (pterin-4 alpha-carbinolamine dehydratase 1)
- AADAT (aminoadipate aminotransferase)
- TH (tyrosine hydroxylase)
- GRIN1 (glutamate ionotropic receptor NMDA type subunit 1)
- KYAT1 (kynurenine aminotransferase 1)
- GSR (glutathione-disulfide reductase)
- GRIN2A (glutamate ionotropic receptor NMDA type subunit 2A)
- DYNLRB1 (dynein light chain roadblock-type 1)
- SOX18 (SRY-box transcription factor 18)
- HM13 (histocompatibility minor 13)
- PPP1R1B (protein phosphatase 1 regulatory inhibitor subunit 1B)
- LHB (luteinizing hormone subunit beta)
- HTR1A (5-hydroxytryptamine receptor 1A)
- RGS2 (regulator of G protein signaling 2)
- COMT (catechol-O-methyltransferase)
- GSN (gelsolin)
- MNT (MAX network transcriptional repressor)
- B4GALNT2 (beta-1,4-N-acetyl-galactosaminyltransferase 2 (SID blood group))
- CALB2 (calbindin 2)
- CADM1 (cell adhesion molecule 1)
- VIM (vimentin)
- ZNF77 (zinc finger protein 77)
- MRPL49 (mitochondrial ribosomal protein L49)
- QDPR (quinoid dihydropteridine reductase)
- LMX1B (LIM homeobox transcription factor 1 beta)
- BBS1 (Bardet-Biedl syndrome 1)
- GABBR1 (gamma-aminobutyric acid type B receptor subunit 1)
- ACHE (acetylcholinesterase (Yt blood group))
- CP (ceruloplasmin)
- CLCN1 (chloride voltage-gated channel 1)
- DAND5 (DAN domain BMP antagonist family member 5)
- HTR2A (5-hydroxytryptamine receptor 2A)
- CSF2RA (colony stimulating factor 2 receptor subunit alpha)
- TOX (thymocyte selection associated high mobility group box)
- HTT (huntingtin)
- RDH11 (retinol dehydrogenase 11)
- CNR1 (cannabinoid receptor 1)
- PER1 (period circadian regulator 1)
- SULT2B1 (sulfotransferase family 2B member 1)
- MAOB (monoamine oxidase B)
- FOXC1 (forkhead box C1)
- SRCIN1 (SRC kinase signaling inhibitor 1)
- ANO1 (anoctamin 1)
- GAN (gigaxonin)
- BDNF (brain derived neurotrophic factor)
- DRD2 (dopamine receptor D2)
- SLC6A7 (solute carrier family 6 member 7)
- LAMB2 (laminin subunit beta 2)
- NOTCH1 (notch receptor 1)
- DRD4 (dopamine receptor D4)
- MAOA (monoamine oxidase A)
- PER3 (period circadian regulator 3)
- NDUFS4 (NADH:ubiquinone oxidoreductase subunit S4)
- GAD2 (glutamate decarboxylase 2)
- SMUG1 (single-strand-selective monofunctional uracil-DNA glycosylase 1)
- LIG3 (DNA ligase 3)
- FOXP2 (forkhead box P2)
- TIMM8A (translocase of inner mitochondrial membrane 8A)
- CRH (corticotropin releasing hormone)
- HLA-DRB4 (major histocompatibility complex, class II, DR beta 4)
- HLA-DRB5 (major histocompatibility complex, class II, DR beta 5)
- NKX2-1 (NK2 homeobox 1)
- MGP (matrix Gla protein)
- CHAT (choline O-acetyltransferase)
- ELP1 (elongator acetyltransferase complex subunit 1)
- CALB1 (calbindin 1)
- HSPG2 (heparan sulfate proteoglycan 2)
- NRG1 (neuregulin 1)
- PER2 (period circadian regulator 2)
- CYP1B1 (cytochrome P450 family 1 subfamily B member 1)

Gene set: dystonia
